Gene set: PMC3898078-1471-2164-15-40-S1.pdf-80-STK38L STK38L
Species: Homo sapiens
Database: Enrichr library Rummagene kinases
Study: PMC3898078
Set type: gene sets mined from supplementary tables of open-access papers
Resource: https://rummagene.com/

Genes (14):
SULT1A4, SWAP70, SULT1A3, TACC2, SYNE1, SYNPO, SVIL, SYAP1, SYT11, STRA6, SYNCRIP, SYNGR3, SULT1A1, SULT1A2
